# butyryl-CoA catabolic process (GO:0044580)

Organism: Homo sapiens
Source: miEAA, GO Annotations indirect mature

microRNAs (120):
- hsa-miR-4284
- hsa-miR-7977
- hsa-miR-4804-3p
- hsa-miR-4786-5p
- hsa-miR-26b-5p
- hsa-miR-379-5p
- hsa-miR-4293
- hsa-miR-4695-5p
- hsa-miR-197-5p
- hsa-miR-6851-5p
- hsa-miR-6134
- hsa-miR-6854-5p
- hsa-miR-4692
- hsa-miR-3689b-3p
- hsa-miR-30c-2-3p
- hsa-miR-6724-5p
- hsa-miR-4267
- hsa-miR-6771-3p
- hsa-miR-6499-3p
- hsa-miR-548d-3p
- hsa-miR-6883-5p
- hsa-miR-455-3p
- hsa-miR-7847-3p
- hsa-miR-650
- hsa-miR-3689d
- hsa-miR-5186
- hsa-let-7b-5p
- hsa-miR-548z
- hsa-miR-6893-5p
- hsa-miR-2467-3p
- hsa-miR-665
- hsa-miR-490-3p
- hsa-let-7e-5p
- hsa-miR-548s
- hsa-miR-377-5p
- hsa-miR-3171
- hsa-miR-627-3p
- hsa-miR-3148
- hsa-miR-3529-5p
- hsa-miR-4755-5p
- hsa-miR-5006-3p
- hsa-miR-6124
- hsa-miR-3689c
- hsa-miR-4728-5p
- hsa-miR-3122
- hsa-miR-6516-5p
- hsa-miR-6799-5p
- hsa-miR-548h-3p
- hsa-miR-6513-5p
- hsa-miR-4780
- hsa-miR-342-3p
- hsa-miR-623
- hsa-miR-7851-3p
- hsa-miR-590-3p
- hsa-miR-124-3p
- hsa-miR-4768-3p
- hsa-miR-6785-5p
- hsa-miR-24-3p
- hsa-miR-4464
- hsa-miR-6856-5p
- hsa-miR-9-5p
- hsa-miR-149-3p
- hsa-miR-3913-5p
- hsa-miR-6788-5p
- hsa-miR-3612
- hsa-miR-942-3p
- hsa-miR-4722-5p
- hsa-miR-6514-3p
- hsa-miR-4748
- hsa-miR-30c-1-3p
- hsa-miR-3926
- hsa-miR-6511a-5p
- hsa-miR-6780a-5p
- hsa-miR-4470
- hsa-miR-548ac
- hsa-miR-548as-3p
- hsa-miR-3938
- hsa-miR-411-3p
- hsa-miR-7106-5p
- hsa-miR-6780b-3p
- hsa-miR-3132
- hsa-miR-6808-5p
- hsa-miR-379-3p
- hsa-miR-1273h-5p
- hsa-miR-194-5p
- hsa-miR-6758-5p
- hsa-miR-7162-3p
- hsa-miR-211-5p
- hsa-miR-450a-1-3p
- hsa-miR-204-5p
- hsa-miR-4524b-3p
- hsa-miR-4514
- hsa-miR-887-5p
- hsa-miR-1228-3p
- hsa-miR-4537
- hsa-miR-4762-3p
- hsa-miR-6847-3p
- hsa-miR-6811-5p
- hsa-miR-1827
- hsa-miR-940
- hsa-miR-30b-3p
- hsa-miR-6779-5p
- hsa-miR-214-5p
- hsa-miR-4649-3p
- hsa-miR-3689a-3p
- hsa-miR-548bb-3p
- hsa-miR-26a-5p
- hsa-miR-3190-5p
- hsa-miR-6755-5p
- hsa-miR-1910-3p
- hsa-miR-3192-5p
- hsa-miR-4502
- hsa-miR-6086
- hsa-miR-6811-3p
- hsa-miR-142-3p
- hsa-miR-3192-3p
- hsa-miR-6511b-5p
- hsa-miR-6773-5p
- hsa-miR-6880-5p
- hsa-miR-6849-3p
